FLT3 (fms related receptor tyrosine kinase 3)
Homo sapiens, KEA3, NetworKIN library

Content: substrates predicted by NetworKIN

Predicted substrates (42):
IRF8, BCR, MLF1, PIK3R2, TCF3, PAX5, PTPN12, HSP90AA1, CD33, SPTA1, IKZF1, PIK3CD, CBL, BAD, CD34, STAT5A, CBLB, STAT3, TET2, IDH1, MPL, PROM1, IDH2, NCK1, PIK3CG,
PIK3CB, PIK3R3, GRB2, ITGA4, STAT5B, CD19, IL7R, CSF2RB, FLT3, INPP5D, NPM1, PIK3CA, ETV6, GATA1, BCL2, TK1, PIK3R1
